Organism: Homo sapiens
Source: miEAA, GO Annotations indirect mature

microRNAs (69):
hsa-miR-299-5p, hsa-miR-147b-3p, hsa-miR-4489, hsa-miR-3180-5p, hsa-miR-4283, hsa-miR-4763-3p, hsa-miR-6879-5p, hsa-miR-375-3p, hsa-miR-7974, hsa-miR-1231, hsa-miR-3151-5p, hsa-miR-4300, hsa-miR-876-5p, hsa-miR-4656, hsa-miR-6780a-5p, hsa-miR-6847-5p, hsa-miR-4715-5p, hsa-miR-30c-1-3p, hsa-miR-4436b-3p, hsa-miR-4447, hsa-miR-5591-5p, hsa-miR-6090, hsa-miR-873-5p, hsa-miR-4632-5p, hsa-miR-4746-3p,
hsa-miR-30b-3p, hsa-miR-1-3p, hsa-miR-4272, hsa-miR-920, hsa-miR-3689b-3p, hsa-miR-642b-3p, hsa-miR-6796-5p, hsa-miR-29b-1-5p, hsa-miR-7153-3p, hsa-miR-4687-3p, hsa-miR-520g-3p, hsa-miR-6788-5p, hsa-miR-3167, hsa-miR-4643, hsa-miR-185-3p, hsa-miR-4425, hsa-miR-3689c, hsa-miR-134-3p, hsa-miR-491-5p, hsa-miR-6726-5p, hsa-miR-3973, hsa-miR-6081, hsa-miR-887-5p, hsa-miR-642a-3p, hsa-miR-4257,
hsa-miR-6721-5p, hsa-miR-591, hsa-miR-4472, hsa-miR-3689a-3p, hsa-miR-6742-5p, hsa-miR-4259, hsa-miR-1273h-5p, hsa-miR-520h, hsa-miR-6735-5p, hsa-miR-4796-3p, hsa-miR-5008-5p, hsa-miR-6165, hsa-miR-6827-5p, hsa-miR-4747-3p, hsa-miR-7843-5p, hsa-miR-3914, hsa-miR-30c-2-3p, hsa-miR-6779-5p, hsa-miR-1207-5p

microRNA set: neural crest cell migration involved in heart formation (GO:0003147)
